HHIPL2 (Homo sapiens): relations recorded in curated interaction databases

HHIPL2 interacts with ALOX5 (IntAct/BioGRID) [PMID 25416956, 25910212]; CFTR (IntAct) [PMID 35156780]; UBE2O (BioGRID) [PMID 33961781].